Organism: Homo sapiens
Source: DisGeNET, all sources
Class: Congenital Abnormality

Score 0.1 to 0.3 (1):
PIK3CA

Score below 0.1, mostly text-mined (21):
AKT1, MTOR, PIK3CB, PIK3CD, PIK3CG, AKT3, PIK3R2, MLC1, CASP2, GH1, HMMR, PAK1, PTCH1, PTEN, RHEB, TSC2, RNASET2, CRADD, HERC1, MAST1, TBC1D7

Disease: Macroencephaly
UMLS: C2720434
